Organism: Saccharomyces cerevisiae S288C
Source: Saccharomyces Genome Database phenotype annotations

Genes whose perturbation gives this phenotype (20):
- ASC1 (40S ribosomal protein RACK1 ASC1): null, classical genetics, decrease in the EC50 for alpha factor, an indicator of increased potency PMID:16467474; null, systematic mutation set, decrease in the EC50 for alpha factor, an indicator of increased agonist potency PMID:16467474
- PBS2 (mitogen-activated protein kinase kinase PBS2): null, classical genetics, more than 5-fold elevation in basal activity; constitutively active PMID:16467474; null, systematic mutation set, more than 5-fold elevation in basal activity; constitutively active PMID:16467474
- YGL024W: null, classical genetics, decrease in the EC50 for alpha factor, an indicator of increased potency PMID:16467474; null, classical genetics, more than 5-fold elevation in basal activity; constitutively active PMID:16467474; null, systematic mutation set, decrease in the EC50 for alpha factor, an indicator of increased potency; more than 5-fold elevation PMID:16467474
- RPP2B (ribosomal protein P2 RPP2B): null, systematic mutation set, >2-fold increase in maximum responsiveness to pheromone PMID:16467474
- GET3 (guanine nucleotide exchange factor GET3): overexpression, classical genetics, 3.5-fold increase in transcription of Gpa1p-dependent mating genes PMID:18261907
- RPP1A (ribosomal protein P1 RPP1A): null, systematic mutation set, >2-fold increase in maximum responsiveness to pheromone PMID:16467474
- BAR1 (aspartyl protease BAR1): null, classical genetics, decrease in the EC50 for alpha factor, an indicator of increased potency PMID:16467474; null, systematic mutation set, decrease in the EC50 for alpha factor, an indicator of increased agonist potency PMID:16467474
- YPK1 (serine/threonine protein kinase YPK1): null, classical genetics, α-factor, 433% increase in FUS1 transcription relative to wt cells, and a 39% decrease in the EC50 for alpha f PMID:40945725
- UBC4 (E2 ubiquitin-conjugating protein UBC4): null, classical genetics, decrease in the EC50 for alpha factor, an indicator of increased potency PMID:16467474; null, systematic mutation set, decrease in the EC50 for alpha factor, an indicator of increased agonist potency PMID:16467474
- GAS1 (1,3-beta-glucanosyltransferase GAS1): null, classical genetics, more than 5-fold elevation in basal activity; constitutively active PMID:16467474; null, systematic mutation set, more than 5-fold elevation in basal activity; constitutively active PMID:16467474
- RPL13B (60S ribosomal protein eL13 RPL13B): null, systematic mutation set, >2-fold increase in maximum responsiveness to pheromone PMID:16467474
- MDM1 (Mdm1p): null, classical genetics, modest increase in maximum responsiveness PMID:16467474
- RGS2 (GTPase-activating protein RGS2): null, classical genetics, modest increase in maximum responsiveness PMID:16467474
- NSR1 (Nsr1p): null, systematic mutation set, >2-fold increase in maximum responsiveness to pheromone PMID:16467474
- STE2 (alpha-factor pheromone receptor STE2): gain of function, classical genetics PMID:27150158
- SST2 (GTPase-activating protein SST2): null, classical genetics, >10-fold decrease in the EC50, and increased basal activity PMID:16467474; null, systematic mutation set, decrease in the EC50 for alpha factor, an indicator of increased potency; more than 5-fold elevation PMID:16467474
- STE3 (Ste3p): gain of function, classical genetics PMID:27150158
- BUD31 (U2 snRNP complex subunit BUD31): null, systematic mutation set, >2-fold increase in maximum responsiveness to pheromone PMID:16467474
- ATG8 (ubiquitin-like protein ATG8): null, classical genetics, α-factor, 30% increase in FUS1 transcription relative to wt cells treated with α-factor, without shifting the  PMID:40945725
- RVS161 (amphiphysin-like protein RVS161): null, systematic mutation set, >2-fold increase in maximum responsiveness to pheromone PMID:16467474

Phenotype: mating response: increased
The interaction between organisms leading to mating.
